Organism: Mus musculus
Source: TFLink, small-scale evidence

Targets (4):
- Bmal1 (basic helix-loop-helix ARNT like 1): chromatin immunoprecipitation assay, inferred by curator [GTRD, TRRUST]; PMID 12150932, 24030830, 20070857, 27924024, 18946026, 29087512
- Gja1 (gap junction protein, alpha 1): chromatin immunoprecipitation assay, inferred by curator [GTRD, TRRUST]; PMID 27924024, 29087512, 23201262
- Nfil3 (nuclear factor, interleukin 3, regulated): chromatin immunoprecipitation assay, inferred by curator [GTRD, TRRUST]; PMID 18565334, 29087512, 27924024
- Nr0b2 (nuclear receptor subfamily 0, group B, member 2): chromatin immunoprecipitation assay, inferred by curator [GTRD, TRRUST]; PMID 18565334, 29087512, 27924024

Transcription factor: Nr1d1 (nuclear receptor subfamily 1, group D, member 1)
